MIR7-3HG (Homo sapiens): relations recorded in MSigDB transcription factor motif sets

MIR7-3HG has its expression controlled by GFI1; NR3C1; PGR.